# Anterior olfactory nucleus, lateral part

Organism: Mus musculus
Source: Enrichr library Allen Brain Atlas
Set type: genes expressed above or below the brain average in a brain structure
Resource: http://www.brain-map.org/

Up-regulated or higher (301):
Abcb11, Abcc12, Abcc6, Abcc9, Acvr2b, Adam21, Agbl3, AIM1, Alas2, Ankrd1, Ankrd17, Ankrd60, Ap1m2, Arsi, Art1, Art3, Atm, Atp12a, Aurkc, Bard1, Bcl2a1a, Bend7, Bhmt2, Bpi, Bpifa2,
Bpifb4, Bpifb6, Bst1, Btnl2, C10ORF128, C1ORF146, C1ORF162, C1ORF52, C2ORF50, C4ORF36, C9ORF171, Calcrl, Capn6, Caps2, Cpb2, Ca3, Casp9, Ccdc116, Cd300lf, Ces5a, Chmp6, Chrna10, CHST6, Chsy1, Ciao2a,
Cidea, Cnga1, Cngb3, Cntln, Colec10, Cpa5, Cpa6, Cpsf4l, Cpvl, Crb1, Crls1, Crx, Csn3, Ctnna3, CXORF65, CYP21A2, Cytip, Dclre1c, Dcx, Dedd, Cr2, Depdc1b, Dll1, Dmrt1, Dmrta1,
Dnajb9, Dnajc5g, Dnhd1, Dpep2, Dpp4, Drd3, Efna4, Ehf, Emp1, Entpd8, Fabp4, Fgf4, Figla, Gabrr1, Gata1, Gatc, Gcnt1, Gdf15, Gen1, Ghdc, Ghrl, Glod5, Gltpd2, Gmpr, Gna14,
Gng4, Gngt1, Gngt2, Gnrh1, Golga4, Gpr141, Gpr142, Gprc5a, Gucy2f, Gzma, H1f3, Has2, Hcrtr2, Hepacam2, Hnf1a, Hnf4g, Htr6, Htr7, Il1a, Il1rl2, Il1rn, Il20rb, Il36b, Il6, Inhba,
INS, Ints2, Ipo13, Itga1, Izumo1r, Kank3, Kcnj2, Kdelr2, Kel, Kif26a, Kiss1, Klhl14, Klhl31, Klk9, Krt6b, Lama3, Nrl, Lcn2, Lcn6, Liph, Lipt1, Lmln, LOC102723899, Lrfn3, Lrp2, Lrp5,
Lrr1, Lypd5, Magohb, Mall, Map2k2, Marveld2, Mdh1b, Mettl27, Mfsd2b, Ms4a13, Mtap, Mycbp, Myo1g, Myocd, Naalad2, Ncapg2, Ndst4, Neil1, Nek8, Neu2, Neu4, Neurog3, Nlrc5, Nlrp9b, Nmb,
Noto, Nphp1, Nphs1, Nr5a1, Ntn3, Or10a2, Or10c1, Or10v1, Or13j1, OR1L6, Or2v2, Or52b2, OR7A17, OR7C1, Osmr, Osr2, Otoa, Otos, Otx1, Ovch2, Oxtr, Pbk, Pcdha3, Pde6b, Pdia2,
Pemt, Pgap1, Pglyrp3, Pkp1, Pla2g4c, Plin1, Pnma5, Pot1a, Ppfibp1, Prdm1, Prim1, Prmt6, Prokr2, Prom1, Prps1l1, Prpsap1, Prr15l, Psapl1, Ptger2, Ptprh, Pum1, Pusl1, Rac2, Rapsn, Rasa2,
Rorc, Rps27l, Rsbn1l, S100g, Sap18, Scml4, Selp, Serpinb2, Sfrp4, Shc4, Siglec1, Sirt4, Six5, Slc11a1, Slc12a1, Slc13a2, Slc16a3, Slc16a5, Slc22a14, Slc35f2, Slc6a19, Slco4c1, Slmap, Smarcad1, Smyd1,
Snai3, Snapc2, Snapc5, Sntg2, Sox4, Sox9, Sp8, Spag11b, Spns3, Srd5a1, Steap3, Stxbp3, Tada2a, Tbc1d21, Tff3, Tfpi2, Tgm6, Tlr1, Tlr2, Tm7sf3, Tmc2, Tmem179b, Tmem40, Tmem52, Tmprss15,
Tnfsf8, Tpmt, Trem1, Trim40, Trip13, Trpm1, Tshb, Tssk2, Twist2, Txndc17, Ugt3a1, Upf3b, Ushbp1, Uxt, Vgll2, Vipr2, Vsig2, Ybey, Ydjc, Zfp74, Zfyve21, Zkscan17, ZNF43, ZNF595, Zp3

Down-regulated or lower (300):
A1bg Abhd15 Acer3 Acot13 Acp1 Acsl1 ACSM2A Actr10 Adamts2 Adgrl2 Adpgk Aga Aifm2 Aifm3 Akr7a5 Aldoc Ampd2 Ankrd13d Ankrd24 Ankrd33 Anxa9 Apcs Arfgap3 Arhgef15 Arl4c
Arl6ip4 Armc9 As3mt Atg4b Atl3 Atmin Atp13a4 Atp4a Atp9b Auh Barx2 Blmh BOD1L1 Bpifc Btd C11ORF63 C12ORF57 C17ORF53 C4ORF33 C4ORF50 Cacna2d3 Caprin1 Carmil3 Ccdc137 Ccdc158
Ccdc63 Ccdc68 Cd81 Cd83 Cdk5 Cds2 Cep72 Ces4a Cfb Cgnl1 Chlsn Ciao1 Clcn5 Clic6 Cog7 Col15a1 Coq7 Creb3l1 Crlf2 Cstb Ctps1 Cubn Cxcl13 Cxcr1 Cyp26a1
Cyp26b1 Dennd2c Dgkq Dhrs13 Dip2c Dram1 Dtx1 Dus4l Dydc2 Dynlt5 Ecel1 Efemp2 Eml2 Enpp5 Epha8 Ephb6 Etfa Ets1 Exosc4 F3 Fam120b Fam149a Fam20b Fancc Fbln1
Fdft1 Fgf9 Fggy Flnb Fmo4 Folr1 Folr2 Fxyd1 Fzr1 G6pc3 Gabrq Galr1 Gemin5 Ggct Ghr Glo1 Glra2 Glrx5 Gng3 Gnl3 Gnpat Gpr108 Gpx1 Grin3a Grsf1
Gtf3c2 Ngb Ppox Hcrtr1 Hdac8 Hes7 Hspa4l Hspd1 Ifng Il17f Il1r1 Il33 Inpp5f Iqsec1 Jag2 Jak3 Kank4 Kcnab1 Kcnj16 KIAA0391 Kif22 Klf7 Klhdc10 Kndc1 Lamtor2
Lat Ldlr Letmd1 Llgl2 Lmtk3 Lrpprc Lrrc39 Ltbp3 Ltf M6pr Mad2l1bp Maea Mafk Mamstr Maob Map3k8 Map4k2 Mapk15 Mark4 Megf11 Mif Mitd1 Morc1 Mrap2 Mrpl14
Msto1 Mtmr10 Mycbpap Ndn Ndufa6 Ndufb5 Ndufs8 Nlrc3 Nme4 Myc Nop53 Npbwr1 Nrbp1 Nus1 Ocm Odad1 Oprl1 Or4m1 Orc3 Osbpl9 Pam16 Pars2 Pcbp4 Pcdh7 Pcnx3
Pgm1 Pgpep1l Pgrmc2 Pip5kl1 Plaat3 Plg Plin5 Prkra Prodh2 Prom2 Prrg4 Prss58 Psmc1 Ptpn11 Ptx3 Qprt Rabl2 Rap1gap Rassf6 Rbms3 Rbpms2 Rcan3 Rchy1 Rec8 Rela
Rgn Rnf115 Rpl26 Rpl37a Rpl6 Rpp40 Rprd2 Rps24 Rps28 Scnn1g Sdk1 Sfn Sharpin Six3 Slc16a6 Slc1a6 Smagp Smpdl3b Snap29 Sncg Sntn Snx31 Spata4 Spint2 Ssr1
St8sia4 Stard10 Suox Syce2 Syt2 Syt4 TAZ Tbc1d7 Tekt4 Tmco1 Tmem126b Tmem208 Tmem43 Tnfsf14 Tonsl Tppp3 Trabd Trappc9 Trim28 Trmt112 Tsc22d4 Tsku Tspan6 Ttll8 Tulp1
Tymp Tysnd1 Ube2l6 Ucp3 Washc1 Washc3 Wbp2 Whrn Wnt16 Wnt4 Wnt9a Wtip Wwp2 Xrra1 Yif1a Zbtb8os Zfhx3 Zfp423 Zfp512 Zfp521 Zfp593 ZNF35 ZNF665 Znrf4 Zswim1
